microRNA set: AKAP11
Species: Homo sapiens
Database: miEAA, miRTarBase mature

microRNAs (115):
hsa-miR-4709-3p hsa-miR-6733-5p hsa-miR-548t-3p hsa-miR-17-5p hsa-miR-3609 hsa-miR-548y hsa-miR-6739-5p hsa-miR-5571-5p hsa-miR-362-3p hsa-miR-195-5p hsa-miR-6722-3p hsa-miR-4778-5p hsa-miR-548ac hsa-miR-15b-5p hsa-miR-548ae-5p hsa-miR-519d-3p hsa-miR-6077 hsa-miR-23b-3p hsa-miR-548ar-5p hsa-miR-1277-5p hsa-miR-548a-5p hsa-miR-148b-3p hsa-miR-548ab hsa-miR-6811-5p hsa-miR-106b-5p
hsa-miR-5590-3p hsa-miR-548k hsa-miR-16-5p hsa-miR-615-3p hsa-miR-5585-3p hsa-miR-548l hsa-miR-15a-5p hsa-miR-548am-5p hsa-miR-4752 hsa-miR-6132 hsa-miR-603 hsa-miR-7-5p hsa-miR-8485 hsa-miR-4796-3p hsa-miR-656-3p hsa-miR-548bb-5p hsa-miR-101-3p hsa-miR-142-5p hsa-miR-548z hsa-miR-559 hsa-miR-192-5p hsa-miR-1252-5p hsa-miR-1249-5p hsa-miR-4441 hsa-miR-1321
hsa-miR-548ad-5p hsa-miR-4739 hsa-miR-6836-5p hsa-miR-215-5p hsa-miR-6797-5p hsa-miR-548b-3p hsa-miR-5586-3p hsa-miR-3686 hsa-miR-130b-3p hsa-miR-6511b-5p hsa-miR-106a-5p hsa-miR-4685-3p hsa-miR-548j-5p hsa-miR-548ah-5p hsa-miR-548au-5p hsa-miR-3153 hsa-miR-1236-5p hsa-miR-20b-5p hsa-miR-548aq-5p hsa-miR-4668-5p hsa-miR-4504 hsa-miR-6831-3p hsa-miR-4270 hsa-miR-548c-5p hsa-miR-548ap-3p
hsa-miR-3941 hsa-miR-548d-5p hsa-miR-548aa hsa-miR-6754-5p hsa-miR-122-5p hsa-miR-548h-3p hsa-miR-548h-5p hsa-miR-4742-3p hsa-miR-548as-5p hsa-miR-8054 hsa-miR-548i hsa-let-7g-5p hsa-miR-3185 hsa-miR-6833-5p hsa-miR-548o-5p hsa-miR-3190-3p hsa-miR-186-5p hsa-miR-526b-3p hsa-miR-548w hsa-miR-9500 hsa-miR-33a-5p hsa-miR-548av-5p hsa-miR-4287 hsa-miR-548ap-5p hsa-miR-4756-5p
hsa-miR-95-5p hsa-miR-20a-5p hsa-miR-548ay-5p hsa-miR-548bb-3p hsa-miR-93-5p hsa-miR-548b-5p hsa-miR-1228-3p hsa-miR-4672 hsa-miR-1909-3p hsa-miR-548ak hsa-miR-5692a hsa-miR-4635 hsa-miR-466 hsa-miR-548d-3p hsa-miR-329-3p
